Organism: Mus musculus
Source: miEAA, miRTarBase mature

microRNAs (1):
mmu-miR-17-5p

microRNA set: Cend1
